Gene list: 15452549-Table1
Species: Homo sapiens
Database: Harmonizome dataset GeneSigDB Published Gene Signatures
Study: PMID:15452549
Link: http://genesigdb.org/genesigdb/signaturedetail.jsp?signatureId=15452549-Table1
Set type: PubMedID
Association: gene-PubMedID associations by PubMedID of publication reporting gene signature
Measurement: association by data aggregation

Genes (28):
SFRP5, BAK1, TP53I3, CDK4, BAX, IGFBP6, CCNB1, CDC6, MAPK10, WEE1, IGF2R, SFRP2, ING1, IGFBP2, MAPK9, GSTO1, LITAF, TUBA1B, HLA-C, UBC, RPS9, CDC25C, PCNA, ENC1, PRODH,
RPL13A, CDKN1C, ADAM17
